negative regulation of monocyte differentiation
Gallus gallus, Gene Ontology annotations

Any process that stops, prevents, or reduces the frequency, rate or extent of monocyte differentiation.

Identifier: GO:0045656
Synonyms: down regulation of monocyte differentiation; down-regulation of monocyte differentiation; downregulation of monocyte differentiation
Parent terms: is a negative regulation of myeloid leukocyte differentiation; is a regulation of monocyte differentiation
Regulates: negatively regulates monocyte differentiation
Aspect: biological process
Evidence codes: IEA electronic annotation

Genes annotated directly (2):
- CDK6 (cyclin dependent kinase 6): involved in, IEA
- MYC (v-myc avian myelocytomatosis viral oncogene homolog): involved in, IEA
